# hereditary gingival fibromatosis

Organism: Homo sapiens
Source: GenCC gene-disease validity submissions

Genes (4):
- DUSP8 (dual specificity phosphatase 8): limited (autosomal dominant, Ambry Genetics)
- SOS1 (SOS Ras/Rac guanine nucleotide exchange factor 1): supportive (autosomal dominant, Orphanet) PMID:11868160
- REST (RE1 silencing transcription factor): supportive (autosomal dominant, Orphanet) PMID:28686854
- ZNF862 (zinc finger protein 862): limited (autosomal dominant, PanelApp Australia) PMID:35142290

Identifier: MONDO:0016070
